# BMPR2

Organism: Homo sapiens
Source: Harmonizome dataset MSigDB Cancer Gene Co-expression Modules
Set type: co-expressed gene
Association: gene-gene associations by co-expression of genes across collections of microarray samples
Measurement: gene expression by microarray or RNA-seq

bone morphogenetic protein receptor, type II (serine/threonine kinase). This gene encodes a member of the bone morphogenetic protein (BMP) receptor family of transmembrane serine/threonine kinases. The ligands of this receptor are BMPs, which are members of the TGF-beta superfamily. BMPs are involved in endochondral bone formation and embryogenesis. These proteins transduce their signals through the formation of heteromeric complexes of two different types of serine (threonine) kinase receptors: type I receptors of about 50-55 kD and type II receptors of about 70-80 kD. Type II receptors bind ligands in the absence of type I receptors, but they require their respective type I receptors for signaling, whereas type I receptors require their respective type II receptors for ligand binding. Mutations in this gene have been associated with primary pulmonary hypertension, both familial and fenfluramine-associated, and with pulmonary venoocclusive disease. [provided by RefSeq, Jul 2008] (NCBI Entrez Gene Database, 659)

Genes (136):
- DYNC1H1 (dynein cytoplasmic 1 heavy chain 1)
- ANGPTL7 (angiopoietin like 7)
- RAN (RAN, member RAS oncogene family)
- CRKL (CRK like proto-oncogene, adaptor protein)
- TBCK (TBC1 domain containing kinase)
- ASAP2 (ArfGAP with SH3 domain, ankyrin repeat and PH domain 2)
- CHST10 (carbohydrate sulfotransferase 10)
- AP4E1 (adaptor related protein complex 4 subunit epsilon 1)
- NUP133 (nucleoporin 133)
- FAM219A (family with sequence similarity 219 member A)
- GSK3B (glycogen synthase kinase 3 beta)
- GPR107 (G protein-coupled receptor 107)
- AKAP5 (A-kinase anchoring protein 5)
- DFFB (DNA fragmentation factor subunit beta)
- ASTN1 (astrotactin 1)
- PPP6R2 (protein phosphatase 6 regulatory subunit 2)
- CRISP2 (cysteine rich secretory protein 2)
- GNA12 (G protein subunit alpha 12)
- TRPC3 (transient receptor potential cation channel subfamily C member 3)
- RPGRIP1L (RPGRIP1 like)
- ZFAND3 (zinc finger AN1-type containing 3)
- TNFSF11 (TNF superfamily member 11)
- IPO8 (importin 8)
- OAZ2 (ornithine decarboxylase antizyme 2)
- TBC1D31 (TBC1 domain family member 31)
- RABL2B (RAB, member of RAS oncogene family like 2B)
- TBC1D12 (TBC1 domain family member 12)
- PJA2 (praja ring finger ubiquitin ligase 2)
- ODF2 (outer dense fiber of sperm tails 2)
- GOLGA7 (golgin A7)
- MTMR4 (myotubularin related protein 4)
- RALGAPA1 (Ral GTPase activating protein catalytic subunit alpha 1)
- CUL3 (cullin 3)
- ADO (2-aminoethanethiol dioxygenase)
- RMDN3 (regulator of microtubule dynamics 3)
- MAGED4 (MAGE family member D4)
- MYH7 (myosin heavy chain 7)
- ST8SIA4 (ST8 alpha-N-acetyl-neuraminide alpha-2,8-sialyltransferase 4)
- STX12 (syntaxin 12)
- FAM168B (family with sequence similarity 168 member B)
- POGZ (pogo transposable element derived with ZNF domain)
- KIDINS220 (kinase D interacting substrate 220)
- PRKD3 (protein kinase D3)
- NFIA (nuclear factor I A)
- FBXO21 (F-box protein 21)
- RPGRIP1 (RPGR interacting protein 1)
- RERE (arginine-glutamic acid dipeptide repeats)
- SESN3 (sestrin 3)
- ABI2 (abl interactor 2)
- IREB2 (iron responsive element binding protein 2)
- TRIM37 (tripartite motif containing 37)
- ART3 (ADP-ribosyltransferase 3 (inactive))
- VPS52 (VPS52 subunit of GARP complex)
- CDC50A (cell division cycle 50 P4-ATPase accessory subunit A)
- FBXW11 (F-box and WD repeat domain containing 11)
- STMN3 (stathmin 3)
- CXCL6 (C-X-C motif chemokine ligand 6)
- WBP2 (WW domain binding protein 2)
- MYO10 (myosin X)
- BMPR2 (bone morphogenetic protein receptor type 2)
- CRISP1 (cysteine rich secretory protein 1)
- VPS41 (VPS41 subunit of HOPS complex)
- SNX27 (sorting nexin 27)
- USP33 (ubiquitin specific peptidase 33)
- NCKAP1 (NCK associated protein 1)
- NAB1 (NGFI-A binding protein 1)
- APPBP2 (amyloid beta precursor protein binding protein 2)
- CAND1 (cullin associated and neddylation dissociated 1)
- WIPF1 (WAS/WASL interacting protein family member 1)
- ZNF84 (zinc finger protein 84)
- MT1B (metallothionein 1B)
- SMYD2 (SET and MYND domain containing 2)
- WSB2 (WD repeat and SOCS box containing 2)
- ETV1 (ETS variant transcription factor 1)
- INVS (inversin)
- UBE2K (ubiquitin conjugating enzyme E2 K)
- RETREG1 (reticulophagy regulator 1)
- PHF2 (PHD finger protein 2)
- CCDC92 (coiled-coil domain containing 92)
- RTN4 (reticulon 4)
- SELENOI (selenoprotein I)
- MFSD8 (major facilitator superfamily domain containing 8)
- CLEC16A (C-type lectin domain containing 16A)
- NGRN (neugrin, neurite outgrowth associated)
- DDX17 (DEAD-box helicase 17)
- EPHA7 (EPH receptor A7)
- LRRTM2 (leucine rich repeat transmembrane neuronal 2)
- PHAX (phosphorylated adaptor for RNA export)
- OPHN1 (oligophrenin 1)
- ZNF275 (zinc finger protein 275)
- IQCK (IQ motif containing K)
- PHF10 (PHD finger protein 10)
- GSTA4 (glutathione S-transferase alpha 4)
- MAP4K4 (mitogen-activated protein kinase kinase kinase kinase 4)
- NDFIP1 (Nedd4 family interacting protein 1)
- DIO1 (iodothyronine deiodinase 1)
- PHC1 (polyhomeotic homolog 1)
- HERC2 (HECT and RLD domain containing E3 ubiquitin protein ligase 2)
- IPO7 (importin 7)
- VPS26B (VPS26 retromer complex component B)
- DCC (DCC netrin 1 receptor)
- TSPYL4 (TSPY like 4)
- KIF3B (kinesin family member 3B)
- SLITRK2 (SLIT and NTRK like family member 2)
- CHM (CHM Rab escort protein)
- CSRNP2 (cysteine and serine rich nuclear protein 2)
- PTGDR2 (prostaglandin D2 receptor 2)
- ZNF264 (zinc finger protein 264)
- POGK (pogo transposable element derived with KRAB domain)
- CALM1 (calmodulin 1)
- SPIRE1 (spire type actin nucleation factor 1)
- RFPL3S (RFPL3 antisense)
- ORC4 (origin recognition complex subunit 4)
- MTRF1L (mitochondrial translation release factor 1 like)
- MACF1 (microtubule actin crosslinking factor 1)
- DYNC1I2 (dynein cytoplasmic 1 intermediate chain 2)
- GBA2 (glucosylceramidase beta 2)
- HDAC9 (histone deacetylase 9)
- TMEM248 (transmembrane protein 248)
- AKR1D1 (aldo-keto reductase family 1 member D1)
- KIF17 (kinesin family member 17)
- ESM1 (endothelial cell specific molecule 1)
- ACSL3 (acyl-CoA synthetase long chain family member 3)
- KIF1B (kinesin family member 1B)
- FOXO3 (forkhead box O3)
- PNMA8A (PNMA family member 8A)
- CLCN3 (Cl-/H+ antiporter 3)
- PREPL (prolyl endopeptidase like)
- UGT2B4 (UDP glucuronosyltransferase family 2 member B4)
- MPPED2 (metallophosphoesterase domain containing 2)
- EXOSC6 (exosome component 6)
- LOC81691
- KIAA0930 (KIAA0930)
- PPIG (peptidylprolyl isomerase G)
- DLG5 (discs large MAGUK scaffold protein 5)
- DDO (D-aspartate oxidase)

Link: http://www.broadinstitute.org/gsea/msigdb/cards/MORF_BMPR2
